Organism: Homo sapiens
Source: Harmonizome dataset GO Biological Process Annotations 2025
Set type: biological process
Association: gene-biological process associations from curated gene annotations
Measurement: association by literature curation

Genes (8):
EGFL7, GLB1, GM2A, HEXA, HEXB, NEU2, NEU3, NEU4

Set: ganglioside catabolic process
The chemical reactions and pathways resulting in the breakdown of ganglioside, a ceramide oligosaccharide carrying, in addition to other sugar residues, one or more sialic residues. (Gene Ontology, GO_0006689)
Link: http://amigo.geneontology.org/amigo/term/GO:0006689
